# PMC6126690-oncotarget-09-32448-s002.docx-1-GRK5 GRK5

Organism: Homo sapiens
Source: Enrichr library Rummagene kinases
Set type: gene sets mined from supplementary tables of open-access papers
Resource: https://rummagene.com/

Genes (111):
- DNAAF5 (dynein axonemal assembly factor 5)
- HERC2 (HECT and RLD domain containing E3 ubiquitin protein ligase 2)
- PLAAT3 (phospholipase A and acyltransferase 3)
- HNRNPA2B1 (heterogeneous nuclear ribonucleoprotein A2/B1)
- IDE (insulin degrading enzyme)
- HDDC3 (HD domain containing 3)
- KIF1B (kinesin family member 1B)
- INTS2 (integrator complex subunit 2)
- HSPA5 (heat shock protein family A (Hsp70) member 5)
- IARS2 (isoleucyl-tRNA synthetase 2, mitochondrial)
- WAPL (WAPL cohesin release factor)
- INO80 (INO80 complex ATPase subunit)
- KATNIP (katanin interacting protein)
- LRP5 (LDL receptor related protein 5)
- INTS9 (integrator complex subunit 9)
- LHFPL2 (LHFPL tetraspan subfamily member 2)
- P3H2 (prolyl 3-hydroxylase 2)
- H1-0 (H1.0 linker histone)
- LRRC1 (leucine rich repeat containing 1)
- IQCK (IQ motif containing K)
- LPCAT3 (lysophosphatidylcholine acyltransferase 3)
- LCMT1 (leucine carboxyl methyltransferase 1)
- HAGH (hydroxyacylglutathione hydrolase)
- KIFAP3 (kinesin associated protein 3)
- KDM5B (lysine demethylase 5B)
- KAT2B (lysine acetyltransferase 2B)
- HMGA2 (high mobility group AT-hook 2)
- WASHC5 (WASH complex subunit 5)
- LCLAT1 (lysocardiolipin acyltransferase 1)
- HERC1 (HECT and RLD domain containing E3 ubiquitin protein ligase family member 1)
- HIPK2 (homeodomain interacting protein kinase 2)
- IFT52 (intraflagellar transport 52)
- HPCAL1 (hippocalcin like 1)
- KIAA0586 (KIAA0586)
- ITCH (itchy E3 ubiquitin protein ligase)
- HOXB8 (homeobox B8)
- IDH1 (isocitrate dehydrogenase (NADP(+)) 1)
- HNRNPR (heterogeneous nuclear ribonucleoprotein R)
- LARS2 (leucyl-tRNA synthetase 2, mitochondrial)
- LARP7 (La ribonucleoprotein 7, transcriptional regulator)
- PRORP (protein only RNase P catalytic subunit)
- LPAR1 (lysophosphatidic acid receptor 1)
- PUDP (pseudouridine 5'-phosphatase)
- HNRNPA3 (heterogeneous nuclear ribonucleoprotein A3)
- HIBCH (3-hydroxyisobutyryl-CoA hydrolase)
- LRSAM1 (leucine rich repeat and sterile alpha motif containing 1)
- LPP (LIM domain containing preferred translocation partner in lipoma)
- INPP4B (inositol polyphosphate-4-phosphatase type II B)
- KIAA0319L (KIAA0319 like)
- KIF20B (kinesin family member 20B)
- JARID2 (jumonji and AT-rich interaction domain containing 2)
- HNRNPH3 (heterogeneous nuclear ribonucleoprotein H3)
- HNRNPK (heterogeneous nuclear ribonucleoprotein K)
- HK1 (hexokinase 1)
- GTPBP6 (GTP binding protein 6)
- HEATR5B (HEAT repeat containing 5B)
- LHFPL6 (LHFPL tetraspan subfamily member 6)
- ITGA3 (integrin subunit alpha 3)
- GTF3C2 (general transcription factor IIIC subunit 2)
- GSE1 (Gse1 coiled-coil protein)
- LRBA (LPS responsive beige-like anchor protein)
- LRP8 (LDL receptor related protein 8)
- ITGB5 (integrin subunit beta 5)
- BICRAL (BICRA like chromatin remodeling complex associated protein)
- LIMCH1 (LIM and calponin homology domains 1)
- INSIG2 (insulin induced gene 2)
- HPS3 (HPS3 biogenesis of lysosomal organelles complex 2 subunit 1)
- HMBS (hydroxymethylbilane synthase)
- CERS6 (ceramide synthase 6)
- LRRC28 (leucine rich repeat containing 28)
- ID1 (inhibitor of DNA binding 1)
- VWA8 (von Willebrand factor A domain containing 8)
- LONP2 (lon peptidase 2, peroxisomal)
- HSD17B4 (hydroxysteroid 17-beta dehydrogenase 4)
- SPIDR (scaffold protein involved in DNA repair)
- INPP5A (inositol polyphosphate-5-phosphatase A)
- GTF2F2 (general transcription factor IIF subunit 2)
- FOCAD (focadhesin)
- IFI44 (interferon induced protein 44)
- IPO8 (importin 8)
- ITSN1 (intersectin 1)
- HIBADH (3-hydroxyisobutyrate dehydrogenase)
- IPO11 (importin 11)
- LAMP2 (lysosome associated membrane protein 2)
- LAMA5 (laminin subunit alpha 5)
- LMNA (lamin A/C)
- LAMC1 (laminin subunit gamma 1)
- GSK3B (glycogen synthase kinase 3 beta)
- KLF12 (KLF transcription factor 12)
- INVS (inversin)
- KIF11 (kinesin family member 11)
- LRRC20 (leucine rich repeat containing 20)
- LACTB (lactamase beta)
- ITGB1 (integrin subunit beta 1)
- IGF2R (insulin like growth factor 2 receptor)
- ITPR3 (inositol 1,4,5-trisphosphate receptor type 3)
- JAK1 (Janus kinase 1)
- HK2 (hexokinase 2)
- ITFG1 (integrin alpha FG-GAP repeat containing 1)
- KIAA1671 (KIAA1671)
- LMBR1 (limb development membrane protein 1)
- IL13RA1 (interleukin 13 receptor subunit alpha 1)
- HNRNPD (heterogeneous nuclear ribonucleoprotein D)
- LMNB1 (lamin B1)
- LANCL1 (LanC like glutathione S-transferase 1)
- KHDRBS1 (KH RNA binding domain containing, signal transduction associated 1)
- LMBRD1 (LMBR1 domain containing 1)
- HECTD1 (HECT domain E3 ubiquitin protein ligase 1)
- HSD17B12 (hydroxysteroid 17-beta dehydrogenase 12)
- LIPA (lipase A, lysosomal acid type)
- INTS4 (integrator complex subunit 4)

Study: PMC6126690
